Compound: guanfacine hydrochloride
Species: Homo sapiens
Database: DSigDB
Evidence: approved drug, PubChem bioassay activity

Targets (5):
- ABCB1 (ATP binding cassette subfamily B member 1)
- ADRA2A (adrenoceptor alpha 2A)
- ADRA2B (adrenoceptor alpha 2B)
- ADRA2C (adrenoceptor alpha 2C)
- NFE2L2 (NFE2 like bZIP transcription factor 2): Potency 8.1995 uM
